microRNA set: spongiotrophoblast cell proliferation (GO:0060720)
Species: Mus musculus
Database: miEAA, GO Annotations indirect mature

microRNAs (26):
- mmu-miR-425-5p
- mmu-miR-466h-5p
- mmu-miR-122-5p
- mmu-miR-466d-5p
- mmu-miR-448-3p
- mmu-miR-466n-5p
- mmu-miR-466a-5p
- mmu-miR-141-3p
- mmu-miR-466m-5p
- mmu-miR-615-5p
- mmu-miR-466i-5p
- mmu-miR-1187
- mmu-miR-669m-5p
- mmu-miR-1198-5p
- mmu-miR-125b-5p
- mmu-miR-511-3p
- mmu-miR-9-5p
- mmu-miR-466p-5p
- mmu-miR-466e-5p
- mmu-miR-466k
- mmu-miR-200a-3p
- mmu-miR-466l-5p
- mmu-miR-466j
- mmu-miR-24-3p
- mmu-miR-669j
- mmu-miR-669i
